Organism: Homo sapiens
Source: Harmonizome dataset HMDB Metabolites of Enzymes
Set type: metabolite
Association: protein-metabolite associations by manual literature curation
Measurement: association by literature curation

Genes (19):
- GUSB (glucuronidase beta)
- UGT1A1 (UDP glucuronosyltransferase family 1 member A1)
- UGT1A10 (UDP glucuronosyltransferase family 1 member A10)
- UGT1A3 (UDP glucuronosyltransferase family 1 member A3)
- UGT1A4 (UDP glucuronosyltransferase family 1 member A4)
- UGT1A5 (UDP glucuronosyltransferase family 1 member A5)
- UGT1A6 (UDP glucuronosyltransferase family 1 member A6)
- UGT1A7 (UDP glucuronosyltransferase family 1 member A7)
- UGT1A8 (UDP glucuronosyltransferase family 1 member A8)
- UGT1A9 (UDP glucuronosyltransferase family 1 member A9)
- UGT2A1 (UDP glucuronosyltransferase family 2 member A1 complex locus)
- UGT2A3 (UDP glucuronosyltransferase family 2 member A3)
- UGT2B10 (UDP glucuronosyltransferase family 2 member B10)
- UGT2B11 (UDP glucuronosyltransferase family 2 member B11)
- UGT2B15 (UDP glucuronosyltransferase family 2 member B15)
- UGT2B17 (UDP glucuronosyltransferase family 2 member B17)
- UGT2B28 (UDP glucuronosyltransferase family 2 member B28)
- UGT2B4 (UDP glucuronosyltransferase family 2 member B4)
- UGT2B7 (UDP glucuronosyltransferase family 2 member B7)

Set: Estrone glucuronide
Link: http://www.hmdb.ca/metabolites/HMDB04483
